# PD232772

Organism: Homo sapiens
Source: Probes & Drugs

Targets (4):
- ALDH1A1 (aldehyde dehydrogenase 1 family member A1): biochemical pActivity 6.2
- AMPC: biochemical pActivity 4.05
- MAPT (microtubule associated protein tau): biochemical pActivity 5.45
- PKM (pyruvate kinase M1/2): biochemical pActivity 6.25
